RBM8A
Homo sapiens, miEAA, miRTarBase mature

microRNAs (60):
hsa-miR-3689b-3p hsa-miR-3664-5p hsa-miR-142-5p hsa-miR-6788-5p hsa-miR-514a-5p hsa-miR-7106-5p hsa-miR-518f-3p hsa-miR-3150b-3p hsa-miR-744-5p hsa-miR-6883-5p hsa-miR-425-5p hsa-miR-3150a-5p hsa-miR-765 hsa-miR-518d-3p hsa-miR-144-3p hsa-miR-219a-2-3p hsa-miR-200c-5p hsa-miR-149-3p hsa-miR-4784 hsa-miR-3689c hsa-miR-3150b-5p hsa-miR-193b-3p hsa-miR-518c-3p hsa-miR-4454 hsa-miR-139-3p
hsa-miR-6729-3p hsa-miR-620 hsa-miR-148b-3p hsa-miR-219b-3p hsa-miR-877-3p hsa-miR-4531 hsa-miR-550b-3p hsa-miR-4524a-3p hsa-miR-3689a-3p hsa-miR-92b-3p hsa-miR-186-5p hsa-miR-340-5p hsa-miR-518b hsa-miR-6785-5p hsa-miR-6799-5p hsa-let-7e-5p hsa-miR-1270 hsa-miR-6780a-5p hsa-miR-30c-2-3p hsa-miR-550a-3p hsa-miR-1278 hsa-miR-30b-3p hsa-miR-615-3p hsa-miR-1273h-5p hsa-miR-5590-3p
hsa-miR-4728-5p hsa-miR-518a-3p hsa-miR-4645-3p hsa-miR-188-5p hsa-miR-6866-3p hsa-miR-4714-5p hsa-miR-887-5p hsa-miR-30c-1-3p hsa-miR-136-5p hsa-miR-6779-5p
